# L-ornithine transmembrane transporter activity

Organism: Bos taurus
Source: Gene Ontology annotations
Aspect: molecular function
Evidence codes: IBA biological aspect of ancestor; IEA electronic annotation

Enables the transfer of L-ornithine from one side of a membrane to the other. L-ornithine is 2,5-diaminopentanoic acid.

Genes annotated directly (3):
- SLC25A15 (solute carrier family 25 member 15): enables, IEA
- SLC7A3 (solute carrier family 7 member 3): enables, IEA
- SLC7A1 (solute carrier family 7 member 1): enables, IBA; IEA

Identifier: GO:0000064
Parent terms: is a L-amino acid transmembrane transporter activity
